# BMPR1A (bone morphogenetic protein receptor type 1A)

Organism: Homo sapiens
Source: TransmiR v3, literature

Activated microRNAs (6):
- hsa-mir-92a-1: feedback loop; PMID 24068957
- hsa-mir-19a: PMID 24068957
- hsa-mir-19b-1: PMID 24068957
- hsa-mir-18a: PMID 24068957
- hsa-mir-20a: PMID 24068957
- hsa-mir-17: PMID 24068957

Regulated microRNAs, direction not stated (1):
- hsa-mir-21: PMID 20130193
